Organism: Homo sapiens
Source: Harmonizome dataset Pathway Commons Protein-Protein Interactions
Set type: interacting protein
Association: protein-protein associations from low-throughput or high-throughput protein-protein interaction data
Measurement: association by data aggregation

Genes (9):
- GNAI3 (G protein subunit alpha i3)
- GNAO1 (G protein subunit alpha o1)
- GNAQ (G protein subunit alpha q)
- GNA15 (G protein subunit alpha 15)
- GNAI1 (G protein subunit alpha i1)
- APP (amyloid beta precursor protein)
- GNA14 (G protein subunit alpha 14)
- GNA11 (G protein subunit alpha 11)
- GNAI2 (G protein subunit alpha i2)

Gene list: RGS18
regulator of G-protein signaling 18. This gene encodes a member of the regulator of G-protein signaling family. This protein is contains a conserved, 120 amino acid motif called the RGS domain. The protein attenuates the signaling activity of G-proteins by binding to activated, GTP-bound G alpha subunits and acting as a GTPase activating protein (GAP), increasing the rate of conversion of the GTP to GDP. This hydrolysis allows the G alpha subunits to bind G beta/gamma subunit heterodimers, forming inactive G-protein heterotrimers, thereby terminating the signal. Alternate transcriptional splice variants of this gene have been observed but have not been thoroughly characterized. [provided by RefSeq, Jul 2008] (NCBI Entrez Gene Database, 64407)
Link: http://www.ncbi.nlm.nih.gov/gene/64407
